GO term: lateral element
Species: Danio rerio
Database: Gene Ontology annotations
Description: A proteinaceous core found between sister chromatids during meiotic prophase.
Identifier: GO:0000800
Synonyms: axial element
Parent terms: is a cellular anatomical structure; part of synaptonemal complex
Aspect: cellular component
Evidence codes: IBA biological aspect of ancestor; ISS sequence or structural similarity

Genes annotated directly (1):
- mei4 (meiosis-specific, MEI4 homolog (S. cerevisiae)): is active in, IBA | located in, ISS
